# PHENCYCLIDINE

Organism: Homo sapiens
Source: DGIdb

Targets (4):
- GRIN2A (glutamate ionotropic receptor NMDA type subunit 2A): blocker; GuideToPharmacology
- GRIN2B (glutamate ionotropic receptor NMDA type subunit 2B): blocker; GuideToPharmacology
- GRIN2C (glutamate ionotropic receptor NMDA type subunit 2C): blocker; GuideToPharmacology
- GRIN2D (glutamate ionotropic receptor NMDA type subunit 2D): blocker; GuideToPharmacology
